# SIX5 A549 HG19

Organism: Homo sapiens
Source: ChEA3, ENCODE ChIP-seq library
Content: genes bound by the factor in one ENCODE ChIP-seq experiment

Putative targets (1702):
THSD1P1, ABI1, KCTD21, EMC1, CDK9, CLP1, MADD, RPS4X, H2BC17, TSFM, DNAJC27-AS1, CTNS, NDUFAB1, SNAPC3, PRRC2C, INTS5, ZNF30, NDUFV1, TMEM222, SNHG20, PPIL2, GGA1, MCRS1, MAT2A, TSC1,
POC1A, TUT1, ZNF605, SHMT2, PPP2R3C, CDC26, SKP2, ZNF140, PCYT1A, EPRS1, ARSK, ADAT2, FARSB, PHF13, MRPS31, GTF2H1, TMEM129, MRPL40, KIF15, PRKAB1, SMU1, PPIL4, IPO8, ZCWPW1, METTL16,
NDUFB9, ZNF549, NDUFB3, PHACTR4, RNU12, IPO4, RIF1, XRRA1, RPL7A, GAPVD1, XTBD1, CEP41, MRPL50, COX7B, ZNF707, ZNF839, LMNB2, VPS41, NDOR1, DDX51, VTRNA1-1, TIMM17A, CEBPZ, RNF10, TATDN3,
NKAPP1, PNPT1, ZNF749, BTF3, LAMTOR1, ELOC, ABCF2, ZCCHC4, MAP3K7, VPS50, RPL26L1, ZNF484, RNF7, GHITM, DPP3, E4F1, ZNF774, KLHL28, BUB3, PSMB6, PIGT, NOL7, MTG1, TMEM115, ZNF689,
LETM1, OGFOD1, HPD, UBL5, PCGF6, RRAGA, SRP19, EIF4A3, COXFA4, RPSA, ZNF286A, PARL, KDM5A, COX7C, UBXN1, DPAGT1, CPSF4, RSRC2, BOLA1, TM9SF1, SEC23IP, UBE2B, SIRT4, TRMT1, DRG2,
SWT1, ATG4B, GPD1L, CHMP1A, NOP10, ACBD5, ZNF780B, CD164, CTNNBL1, RPS9, ZNF239, CDCA2, MRPL42, INO80C, ZNF169, GPATCH8, STRADA, UBR2, TIMM9, GFER, ALKBH3, DPH7, CFAP65, AURKAIP1, FBXW5,
TFB2M, ZNF614, GMPR2, ZFYVE26, FAM13A, MRPL24, RPL34, TACO1, RPL24, NDUFB7, GTF2H2, RABL3, ERI3, TOMM7, PFDN5, GOSR1, SASS6, PPP6C, ZNF252P, CCDC117, ZNF222, SLC25A38, ATP5MF-PTCD1, SPNS1, COX7A2,
ARL16, ZNF764, CCDC51, ERLEC1, SLC25A16, COPZ1, HNRNPC, AATF, RBM26-AS1, ATG16L1, TRMT1L, FAM149B1, S100A13, INTS12, LEMD2, MRPS14, TUBG2, ACAD10, TMEM101, ISG20, ZBTB40, MRPS33, WASHC5, METTL3, ARMC1,
EMC3, CMAS, FHIT, SGF29, RBM14, REXO2, SNHG7, RPP30, HAUS8, EXOSC2, ALDH4A1, XRCC1, INTS1, BET1, QTRT1, NUP214, GADD45GIP1, YBEY, RFWD3, PSMD4, FASTKD4, RPS6KB2, COPS3, RAB1A, TRMT6,
CSKMT, LARS1, FARS2, SLC7A6OS, MKRN2, NR2C1, HEMK1, PSMD9, PEX3, SOCS4, ARMC7, MFN2, TSLIG3B, GAR1, LRRC41, ZNF416, PACC1, UPF2, ZCCHC9, FBXO28, UFSP2, LENG1, NDUFAF1, WDR11, NDUFA10,
RARS1, TOR1A, MRPL52, RNFT2, PEX14, SPC25, TMED10, DDX21, SPTLC1, GFM1, ZNF175, SLC38A7, EIF3G, ZNF425, FOSL1, HNRNPA2B1, SRPRA, DUSP12, CDK12, SASH1, FAM234B, NR1H2, RPS15, COMMD6, TCERG1,
UBE2D1, MIR3917, MDM4, LRGUK, ADPRS, XRCC4, PDCL, RAD50, ZNF747, HSPE1, ZNF658, DHX8, RAB4B, EIF2B1, ZSCAN25, UEVLD, EIF1AD, CALM2, TATDN1, CHMP1B, COIL, RPS3, CEP20, RPAP1, GLOD4,
PIN4, COX11, RAD51AP1, DGUOK, TTC14, SSNA1, S100PBP, GPS2, RPL11, SNRNP200, KPNA3, COX18, STOML2, NEK9, ZNF420, ZNF234, CNPY2, IPPK, PSMC1, STMN1, TRMT2A, FBXO22, RNF113A, ZNF879, LHPP,
MRPL9, COQ10A, CCDC126, EHD3, UNK, DHPS, MAGOH, KPNA1, COPS5, NDUFA2, EIPR1, MRPL16, NDUFS1, EDEM2, LONP2, ORMDL3, MRPS18C, TUBD1, ZNF17, INPP5K, SYNJ2BP, SMIM26, ACSF3, SETMAR, ZBTB4,
ANTKMT, FAM185A, MIR2861, DDA1, STX16-NPEPL1, RPL35, DCAF17, CNPY4, MIR3175, PUM3, PPIB, MDH2, NOL12, MFN1, ZNF575, ERI2, MRPS16, GATB, RBSN, DCAF10, ALDH3A1, RDH14, RCHY1, BABAM1, DXO,
DIAPH1, FKBP3, UBA52, UBE2F, ZFYVE1, AIP, TIAL1, UBE2V1, RNU11, LNP1, FIBP, SEC14L1, SSR2, COMMD9, NGDN, TRMT112, ZW10, MAK16, KAT2A, DPH1, EDEM3, CC2D1A, TMEM9B, IQGAP3, DDX54,
UBE2D2, KARS1, VPS11, PSMD13, ZFC3H1, RPS3A, THUMPD1, NUDCD3, PSMD10, NKIRAS2, PNN, PRPF8, CRYZL1, TERF2IP, PSMG3-AS1, CLEC16A, RPLP0, METTL2A, PALB2, ATG13, RNF167, NDUFA3, CTU2, WASHC3, MTERF4,
MIR3928, G3BP1, WASH5P, RRP15, CCDC150, CAPNS1, BOD1L1, IFRD2, RPL26, WDR53, PNISR, SNHG12, ACTR6, ZNF277, COQ7, CRBN, ZSCAN9, ZC3HC1, PIGG, COMMD1, CHM, ZNF174, MNAT1, DCAKD, ZNF354B,
RAF1, EMC8, LYSMD1, RBM14-RBM4, GMFB, OST4, HEATR1, CCZ1B, ARV1, TYW5, GABPB2, CWF19L1, FBXW8, ZNF599, CPAP, DHX33, ALG14, MED23, CGGBP1, MRPL43, U2SURP, ZNF71, CES2, LONP1, NUP133,
COX5A, MBTPS2, KANSL3, MIGA1, MTMR8, MRPL11, NOL11, ELMOD3, POGLUT2, DDX46, ATPAF2, PYGO2, MYL12A, RAD23A, TSLIG1, RHOT2, TAF1C, TRMT13, GPATCH4, RNF166, SBDSP1, EXOC4, DTX2, MRPS2, ATP6V1G1,
SS18, NAPB, TLN1, ZNF551, CCDC25, DFFA, MRPL47, TMEM167B, USP39, KDM8, RPS23, BUD23, SNIP1, MRPL35, MRPL58, GATC, C2CD3, MEPCE, MRFAP1, GTF2H3, CRTC2, RPL36, NDUFA1, VMA12, MAF1,
FUNDC1, TSPAN31, TMEM79, EIF3D, PARG, H2AC20, MCM8, SF3B1, RBM6, CCDC22, ATG5, GTF2H2B, ELP3, KLHDC3, TMX2, TMOD3, DYNC1I2, TAB3, AP2B1, DYNC2I2, MED15, NDUFS8, TMEM59, SF3B2, BCKDK,
SNX3, CCP110, ZNF350, DIS3L2, ZNF512, NIF3L1, AAGAB, FBF1, CLNS1A, CHMP2A, CENPO, TMEM94, GMPPA, SLC25A32, KLHL12, ZBTB6, ZNF500, ANAPC2, PIGO, NDST2, DNAJC27, ATR, HSPBAP1, COX10, ATP6V1D,
PTDSS2, LGMN, FSD1, ITGB1BP1, RPS7, MRPS28, RNASEH1, POLR2J, COMMD2, ACTR1A, FTO, ALG10, WRNIP1, TMX2-CTNND1, LINS1, ZNF33A, TMEM41A, KBTBD7, ALKBH1, H4C8, SNRPD1, PEX26, GAN, ZNF34, PRPF3,
FAU, SNW1, BLCAP, APEX1, RPS8, IPO11, PLAA, DNLZ, VPS37B, TMEM198B, SCAMP4, ATP5MF, RAD51B, KIF20A, GPATCH3, RABGGTB, VTI1B, SLF1, VMP1, ZNF589, RPS15A, PMS2P3, ANAPC1, ZNF155, SAE1,
GLO1, SNRPE, FOS, EMG1, CWC25, SCAMP3, PDCD11, FBXW9, POLR3C, INVS, NOL10, NDC1, ZNF837, ACAD8, DPP9, H3-3B, NEK4, TAF5, POP7, MRPL21, ZNF74, CPOX, ZNF205, HNRNPH1, TMED9,
RAB4B-EGLN2, PTRH1, KIAA1191, FRG1, DNTTIP2, THRAP3, STX8, PSMC2, LSM7, LRRC40, COA8, YME1L1, AGGF1, ATP6V0D1, LYPLA2, EFCAB7, ZNF780A, USP36, SCFD1, THAP1, MRPL44, RBBP9, ZNF300, STYXL1, PRPF31,
PDIA5, VTI1A, ZNF331, DROSHA, POGLUT1, RBM48, CDK5RAP1, NCBP2, NPLOC4, POLR3F, PCM1, RFXANK, KLHDC4, EEF1AKMT2, MRPL55, TRMT61B, UGGT1, OPA1, MRPS25, PTRH2, CPSF2, PAN2, TRMT10B, WWOX, RPL37,
NMNAT1, STXBP4, ZNF276, MDM2, SLC25A3, DNMT1, NAT10, TIPRL, LAMTOR2, DARS2, ZNF517, ULK4, ZNF317, LRWD1, POMZP3, CCAR2, CCT2, EIF2A, TOR1B, STX18-AS1, EXD3, ZNF569, DYM, CHEK2, INTS9,
WDR25, ZNF776, CENPE, PRKN, ZNF84, SCO1, NSA2, ZNF527, PPIG, SLC35E3, CSTF3, TERF2, RIDA, GTPBP10, SMARCE1, IER2, H2BC18, ZNF548, PRMT7, COX16, RBM3, INPP5B, KAT8, ACBD6, HARS2,
GDAP1, MANBAL, CLINT1, TAMM41, ZMAT2, POLD3, EIF2B3, GTF3C5, ZKSCAN4, ERLIN2, CACYBP, GIT2, RBM5, SPPL2B, CPEB3, TBCD, ZNF235, MIS18BP1, LAS1L, FKBP2, SDHAF1, BRAP, CBR4, FBXW2, CUL2,
CHURC1-FNTB, UBE2F-SCLY, SNX19, MRPL19, COQ9, SLC38A6, BCCIP, HGS, AMN1, UIMC1, DYNC2LI1, EIF5A, UCHL1, CIAPIN1, BBS10, RBM25, TBC1D15, RPL9, VPS33A, TERC, COA3, VPS4B, NUBP1, TOX4, POLDIP2,
RPL30, IMPACT, ZNF268, DGAT1, HNRNPA1L2, ZNF354A, PDCD6IP, USP15, ZNF324B, HAUS5, MAP2K6, MFAP3, LUC7L3, N4BP2L2, RPL13, SDF4, EXOSC1, MRPL1, FKBPL, NARS1, COMMD4, UTP25, ISY1, IFT56, RBM41,
PRPF18, MRPS35, NME7, IARS1, ECD, ALG10B, ERLIN1, EDC4, RNASEK, ARFIP2, PRKAG1, SMG8, UBOX5, LRRC49, ALKBH8, PSMD11, DENR, DNAJC14, RPS29, SLC30A6, MRPL46, LMAN2, SLC38A9, PSMB7, JRK,
ASTE1, MED11, AP3B1, CLDND1, COX8A, ZNF607, PRKCSH, GRPEL2, ISY1-RAB43, MRPL2, RAD51C, PHAX, GOSR2, SGO1, CDC23, PSMD5, ZNF26, ATG4A, TOR1AIP2, SNRPB2, ZNF418, TMEM186, EXD2, GET4, WDR43,
SRBD1, DHDDS, RAD52, ZSCAN21, VEZT, SUCLG1, FGFR1, ZNF23, WDR73, EEF1G, POLRMT, BPNT1, BCL2L2-PABPN1, SPHK2, DIMT1, DDX18, FRA10AC1, RPS25, NICN1, SNF8, FYCO1, DNAJC17, NUDT9, CCDC28A, SMCR8,
UCHL5, RPL3, ZBTB26, DHX57, FKBP1A-SDCBP2, ELAC2, GLT8D1, RAB29, ZNF211, ZNF502, ZNF148, GTPBP4, ZNF45, MRPS12, ZNF684, APTX, GPKOW, ZNF883, ATP5PO, AP5Z1, CENPK, CYCS, PICK1, IFT38, MTO1,
PSIP1, ZNF830, ESPL1, USP30, YKT6, TIMM21, EIF3M, DDX41, DLGAP1-AS1, COX4I1, TRIAP1, MCMBP, RBL2, COASY, SPRYD4, CNNM2, POP1, CALCOCO1, CIAO2B, ERO1B, UQCRQ, OSGEP, MCRIP1, SLC35E2B, COX19,
CCDC191, DUS2, DVL2, EARS2, NUDT13, MRPL20, NUP35, BCL2L2, SMC2, ATP5MG, PPP1R35, CDK4, FBXO24, TXNDC17, DNM1L, BNIP1, RPL32, VPS25, POM121C, METTL2B, SLX9, ALKBH2, BPGM, OTUD7B, NDUFS4,
TANGO6, THADA, YJU2, UTP6, ABRAXAS2, HAP1, DHX38, HAGH, ZNF227, NUP42, RPL5, PSMA6, ZNF16, MRPL3, TRIP4, FAF2, SF3B5, SMG6, ITFG2, FBXO46, CLN3, HSP90AB1, CATSPERG, SMUG1, LRPAP1,
NTHL1, SCAND2P, ZNF251, PSMC3IP, ADSL, BLZF1, PEMT, STX16, RPRD1B, CCT5, BRIX1, GUSBP11, MUL1, LSM10, KIAA0753, NEURL2, ZFP37, EMC6, ZNF212, RPL41, WDR31, RSL24D1, IDH3B, RAD1, TBC1D23,
NDUFA13, MRPS10, MED9, UBE2H, ZNF582, WASHC2C, NDUFA12, STK11IP, CDK2AP2, KDM1A, LRRC8A, GTF3C3, ZNF585A, TOMM40L, GTSE1, COQ3, SF3B3, TOMM20, MORN2, RECQL5, GFM2, PUS3, ZNF225, ZNF2, MIEF1,
TMEM161A, NKAP, CHTOP, HARS1, NCSTN, DAAM1, RBM39, SETDB1, ZNF629, BBS9, RPS6, TRNAU1AP, YIPF2, RSRC1, AGK, AFG1L, TEFM, RPL22L1, ALS2, NDC80, KLHL20, WDPCP, FAHD1, FANCI, MRPL48,
SELENOT, CTDSPL2, MRM3, SAR1B, TRAPPC12, METTL4, NECAP2, METAP2, UBXN4, ADAT1, GTPBP8, ZNF180, ALG8, ARFRP1, TBCB, CDC73, DYRK1B, EXOSC6, KIAA0825, CPSF1, ZNF230, PELI1, HIGD2A, CENPL, EIF3L,
HSD17B4, GRN, SDHD, TRMT5, ZNF184, MRPS26, TIMM10B, ETFDH, SLC5A6, PPWD1, SKIC3, THAP6, TRIM16L, ATP6V1F, FLAD1, ZFP1, DCDC1, COPS7B, CTIF, UBALD1, BLOC1S5-TXNDC5, NSL1, MRTO4, NOC4L, LAMP1,
KLHDC10, MRPS27, ZC3H15, LUC7L, FBXO31, C2CD5, TRUB1, TMEM167A, STK16, UTP3, VKORC1, INKA2, SLIRP, IPO13, CCDC47, SF3A3, MIX23, NELFA, PRMT1, PRKRIP1, USP21, KAT5, HSPE1-MOB4, KCTD5, EME2,
EXOC8, DHX35, NGRN, GNL3, CNST, ELF3, PRAF2, MRPS11, STK36, PGS1, EIF4E2, PSMA2, UBE2A, KLHL11, COPS2, HMGXB3, PPP3CB, KYAT1, EIF3CL, LSM3, RPS20, SLC37A3, SSU72, SRP9, H2AC19,
DNAJC24, ZNF586, TBC1D19, DCUN1D5, TOMM22, TCP11L1, ACAD11, ZFR, VIRMA, UBE2I, MITD1, BCAS2, TRIB1, GPR108, GRWD1, TOP3B, HAX1, ZNF285, CHUK, ZKSCAN1, CALCOCO2, WASL, LTO1, GBA1, CYTH2,
MARS1, GALM, MTPAP, IMP3, ENOX2, HIF1AN, RBM28, SRSF11, TRIP11, PLD3, BFAR, FAM114A2, METTL18, MRM2, MAP1LC3B, TMEM33, ATF7, ANKRD40, NKIRAS1, MRPS23, RPS26, MRPL34, DNAJC28, ZNF696, WRAP73,
TNPO3, TOR2A, EXOC2, BSCL2, RINT1, ASB6, EXOSC3, DDX19A, NLE1, ZSCAN20, EEF1A1, MTRF1, MTFR2, AZI2, ATP5F1B, POLR2C, ATG14, SYNJ2BP-COX16, SLC25A51, SERBP1, MIR1538, RNU4ATAC, ZNF394, SNHG11, ZBTB11,
JMJD4, PMVK, ZNF337, DRAP1, TAF8, UXT, TIMMDC1, POLL, FAF1, PSMD8, NEK11, DNAJC18, ZNF585B, BACE1, SUPT5H, CCDC9, LRRC59, DNAJC9, CCT6B, NOP2, ATP5MK, MRPS24, RSBN1, EXOC6B, VRK1,
MEGF8, PIH1D2, PFAS, CCDC157, RNF216, UBL7, UCK1, ZNF408, GOT1, RPL37A, POLR2M, ING4, TIMM8B, NSUN5P1, MIR4707, NSMCE2, HSPA9, CDK11A, BLOC1S5, KBTBD4, ZBTB17, RGS5, SNHG1, PLEKHA8, CCDC121,
SDAD1, RBMX, DHX40, ATXN7L3B, COQ4, NDUFS3, OGA, SLC35A5, POLR3D, POLR2J4, FASTKD5, TPRKB, RABGEF1, ACP2, SAP30BP, WDR83OS, DNAJC30, DMAP1, PDCD10, RAD18, PIGM, TVP23B, VPS72, SPCS2, ITPA,
RPL10A, COQ5, EIF1B, PSMC3, NAA20, KRTCAP2, CLDN12, STAMBP, CD2BP2, ADAR, CCT3, TMEM208, CERT1, CCNK, NCBP1, PEX12, ZNF571, GTF2H2C, WDR18, WBP11, MAPKAP1, DPP8, ZNF32, MRPS34, CHURC1,
FAM133B, TMEM109, AREL1, UNC45A, KIAA1143, SLC12A6, MARCHF5, MMACHC, CHCHD5, SIRT6, GPR107, MED20, SNX1, PRPF38A, RANBP2, TTC4, DKK1, PUS1, TSG101, TARDBP, FARSA, ZNF552, ATL3, H4C3, ACP6,
ITGB3BP, SSBP1, CANT1, PSMG3, RPS24, ZNF485, VTRNA1-2, DCP1A, PREB, SLC25A44, RRM1, WDR33, EI24, PCID2, MED27, AAMP, POLK, PRPSAP1, UBXN8, RNASEH1-DT, ZNF530, PCGF1, SRFBP1, GBF1, EIF3E,
COX7A2L, KAT7, TUBGCP5, CCPG1, RAB5B, RPA2, CUL4A, MTERF1, ZNF624, ASB3, SUMF1, SNAP25, BMS1P4, LIAS, ZNF233, NARF, L3MBTL2, NUDCD1, ERCC5, GINS1, MRPL30, ZDHHC16, RAB7A, MAGOHB, PFDN4,
ZNF772, MPV17, ERBB2, B4GALT7, RPL27, LIN37, BAZ1B, NEMF, BIVM, ZNF221, COG2, MRPL49, TUFM, SNAPIN, CUEDC2, PTCD1, IK, G6PC3, ABCC5, TTLL7, NPRL2, TTI1, FCF1, KIFBP, IFT140,
TAF2, ZNF546, PEX7, GOLGA1, ZNF419, PPCDC, SRP54, POP4, TSN, AQR, ZNF283, PHB2, BLOC1S1, BAX, PRPF19, RPL29, DPM3, ATXN1L, WARS1, AKIRIN2, KIF22, TMUB1, PRPF6, GLB1L, UNC50,
FANCG, ZNF37BP, TNFAIP1, EPN1, ZNF451, UQCRC2, THUMPD3, TPD52L2, LIG1, RBM8A, GRK4, RAB5C, ZRANB2, TRIM4, ZC3H11A, DEPTOR, SNX5, LARS2, SRRM2, MED18, NDUFB1, CLPB, TRAK2, RNF25, COA5,
ARL8B, GCNT3, HNRNPAB, CCDC57, G6PD, NUDT5, CCT4, RRS1, TCF12, PGGT1B, ZNHIT3, ADCK1, MIR4519, CLASRP, EIF2S2, INO80B, SPEF1, AUP1, B3GAT3, WASF1, AHCYL1, COG8, SYS1-DBNDD2, SURF6, CALR3,
PIGL, PPIEL, UBXN6, TUBGCP6, MBD5, FKBP1A, TDG, SP2, IMPDH2, SEPTIN7P2, COX6B1, SRSF4, CDC37L1, NUCLEOLIN, ZMPSTE24, ALKBH4, RPS27, SIRT2, ARPC3, YY1AP1, WDR55, IGHMBP2, DLST, MCTS1, MRPS15,
THYN1, TRAPPC6B, CCDC86, AKAP8, ZSCAN12, TBP, SHKBP1, KBTBD6, TMEM18, NUDT1, VPS28, DCTN5, MAP2K5, SMARCAL1, WASHC4, PAF1, CENPP, HSBP1, GEMIN6, CAB39L, ZSCAN32, MUTYH, CIAO3, TPX2, FBXW11,
UBE2J2, RRP8, MTF2, GOLGA4, DDX47, ZNF7, LRRC47, TMEM147, LEO1, ZNF507, PAFAH2, AARS2, EIF6, ZNF449, NOP56, DRC7, ZNF417, TRIM52, SEC13, FASTK, NAGPA, PSMD12, GPRASP3, DNAJC2, ETF1,
BDH2, KIAA0586, SMYD5, NUP107, PNPLA6, TNPO2, SNRNP27, FRS2, DCTN2, OSBPL11, AK9, RRN3, TCHP, NOL9, TAF12, ZNF229, WDR70, SYS1, NSD3, DSTYK, ARHGAP19-SLIT1, SUPT7L, DCAF8, ZNF224, ESF1,
PILRB, ZNF587, BAG5, BIRC6, SF3A1, NOP58, SART1, NUP54, FIG4, RNF185, ZNF461, SDF2, INO80B-WBP1, NUP155, BDNF-AS, REXO4, CEP120, BDP1, MYBBP1A, MINDY1, MGST3, ZWILCH, DELE1, ZBED8L, NFXL1,
PRIM1, TSEN2, EEF1B2, DCTN1, CCDC43, ANKS3, NAPA, MIR3124, PRP4K, PPP5C, SEC22B, ITCH, CIAO1, ESS2, NDUFB10, EED, SRSF5, DIDO1, CDK11B, WDR24, MARCHF8, NUP85, FASTKD1, LIN7C, ZNHIT2,
CDC123, USE1, ZNF622, GGCX, BUB1B, ABT1, PGAP3, ARHGAP19, SPAG8, ATP6V1H, ARB2A, UROD, GTF2IP1, BRF2, MPI, CSRNP2, HUS1, HOOK2, RETSAT, PARK7, STX18, UTP11, POLR1H, NOL8, USP5,
NUDT21, PLEKHM3
